Organism: Xenopus tropicalis
Source: Gene Ontology annotations
Aspect: molecular function
Evidence codes: IBA biological aspect of ancestor; IEA electronic annotation

Genes annotated directly (1):
- s100a11 (S100 calcium binding protein A11): enables, IEA; IBA

Genes annotated directly: enables, IEA (4):
pdcd6, pef1, vps37b, s100pbp

Genes annotated directly: enables, IBA (4):
- LOC100494223 (protein S100-B)
- s100a16 (S100 calcium binding protein A16)
- s100p (S100 calcium binding protein P)
- s100z (S100 calcium binding protein Z)

GO term: calcium-dependent protein binding
Binding to a protein or protein complex in the presence of calcium.
Identifier: GO:0048306
Parent terms: is a protein binding
